Organism: Homo sapiens
Source: Harmonizome dataset GO Molecular Function Annotations 2015
Set type: molecular function

Genes (63):
CTSL, P3H1, PODN, SMAD7, USH2A, PPIB, PDGFB, LACRT, VWF, LRRC15, LUM, MMP9, HSD17B12, ITGA1, ACHE, COCH, TGFBI, PDGFA, ADAM9, COMP, THBS1, NID1, ASPN, DDR2, SPARC,
CTSB, DDR1, RELL2, TNXB, DSPP, GP5, COL5A3, CTSK, SRGN, MMP13, PCOLCE2, PCOLCE, C1QTNF1, C6orf15, NID2, ITGB1, CCBE1, DCN, ECM2, FN1, SMAD3, ITGA11, GP6, SMAD4, CTSS,
PAK1, SERPINH1, CD44, TLL1, ITGA3, ITGA10, ITGA9, ADGRG1, ANTXR1, ITGA2, MRC2, ABI3BP, COL14A1

Gene list: collagen binding
Interacting selectively and non-covalently with collagen, a group of fibrous proteins of very high tensile strength that form the main component of connective tissue in animals. Collagen is highly enriched in glycine (some regions are 33% glycine) and proline, occurring predominantly as 3-hydroxyproline (about 20%). (Gene Ontology, GO_0005518)
Link: http://amigo.geneontology.org/amigo/term/GO:0005518
